# nasopharyngeal disease

Organism: Homo sapiens
Source: Alliance of Genome Resources disease annotations
Evidence codes: IAGP association of genotype and phenotype; IEP expression pattern

Pathological processes involving the NASOPHARYNX.

Associated genes (2):
- CTPS1 (CTP synthase 1): marker, IEP PMID:19302751
- CCND1 (cyclin D1): implicated, IAGP PMID:18355450

Further genes annotated to more specific terms (63):
ARID1A ATM ATR BCL2 BRCA1 CALR CCND2 CD163 CHRNA5 CLPTM1L CR2 CSF1R CXCR4 CYP2E1 DAB2IP DDR2 EFNB2 ERBB3 EZH2 FGFR4 FLT1 FOSL2 FUBP1 GPX1 GRIN2A
GSTM1 JAK2 KDM3A KDR KMT2C MAP2K4 MAPK14 MICA MIR132 MIR154 MIR196A2 MIR222 MIR31 MIR423 MST1R MUC5B NOS2 NOS3 PPIA PTCH1 RAC1 RAD52 SNRPD1 SNRPE SNRPF
SNRPG SPEN SRC STAT3 TERT TET2 TNFAIP3 TP53 TRPA1 VEGFA WRAP53 XPC XRCC1

Identifier: DOID:9561
Synonyms: Diseases of Nasopharynx; nasopharyngeal diseases; Nasopharynx Disease; Nasopharynx Diseases
Parent terms: is a Pharyngeal Diseases; is a upper respiratory tract disease
Child terms with annotated genes: nasopharyngitis (1); Nasopharyngeal Neoplasms (62)
